Organism: Xenopus laevis
Source: Gene Ontology annotations
Aspect: biological process
Evidence codes: IEP expression pattern

Genes annotated directly (1):
- vsx1.L (visual system homeobox 1 L homeolog): acts upstream of or within, IEP PMID:16903786

GO term: retinal bipolar neuron differentiation
The process in which a relatively unspecialized cell acquires specialized features of a bipolar cell, the last neuron to be generated in the retina.
Identifier: GO:0060040
Parent terms: is a glutamatergic neuron differentiation; part of neural retina development; part of retina morphogenesis in camera-type eye
